Organism: Mus musculus (genes given as human orthologs)
Source: Harmonizome dataset MPO Gene-Phenotype Associations
Set type: phenotype
Association: gene-phenotype associations from phenotyping studies of knockout mice
Measurement: association by various assays depending on phenotype

Genes (44):
- NRG1 (neuregulin 1)
- TCOF1 (treacle ribosome biogenesis factor 1)
- RB1 (RB transcriptional corepressor 1)
- GBX2 (gastrulation brain homeobox 2)
- FOLR1 (folate receptor alpha)
- POU4F1 (POU class 4 homeobox 1)
- ALDH1A2 (aldehyde dehydrogenase 1 family member A2)
- NPC1 (NPC intracellular cholesterol transporter 1)
- VAC14 (VAC14 component of PIKFYVE complex)
- NEUROG1 (neurogenin 1)
- MAN2B1 (mannosidase alpha class 2B member 1)
- TP73 (tumor protein p73)
- TFAP2A (transcription factor AP-2 alpha)
- ERBB4 (erb-b2 receptor tyrosine kinase 4)
- NGFR (nerve growth factor receptor)
- SIX1 (SIX homeobox 1)
- NOTCH1 (notch receptor 1)
- PHOX2A (paired like homeobox 2A)
- EFNB2 (ephrin B2)
- PHOX2B (paired like homeobox 2B)
- DLX5 (distal-less homeobox 5)
- NTF3 (neurotrophin 3)
- HIPK2 (homeodomain interacting protein kinase 2)
- SOSTDC1 (sclerostin domain containing 1)
- NTRK1 (neurotrophic receptor tyrosine kinase 1)
- MECOM (MDS1 and EVI1 complex locus)
- CYP26A1 (cytochrome P450 family 26 subfamily A member 1)
- ZIC5 (Zic family zinc finger 5)
- FOXC1 (forkhead box C1)
- RDH10 (retinol dehydrogenase 10)
- CHD7 (chromodomain helicase DNA binding protein 7)
- ERBB2 (erb-b2 receptor tyrosine kinase 2)
- ERBB3 (erb-b2 receptor tyrosine kinase 3)
- EGR2 (early growth response 2)
- MYCN (MYCN proto-oncogene, bHLH transcription factor)
- CRKL (CRK like proto-oncogene, adaptor protein)
- KIFAP3 (kinesin associated protein 3)
- PTK7 (protein tyrosine kinase 7 (inactive))
- NTRK3 (neurotrophic receptor tyrosine kinase 3)
- NTRK2 (neurotrophic receptor tyrosine kinase 2)
- CHRD (chordin)
- BDNF (brain derived neurotrophic factor)
- HOXA1 (homeobox A1)
- SCUBE1 (signal peptide, CUB domain and EGF like domain containing 1)

Gene list: abnormal trigeminal ganglion morphology
any structural anomaly of the group of sensory neuron cell bodies associated with the trigeminal nerve (fifth cranial nerve) (Mammalian Phenotype Ontology, MP_0001092)
Link: http://www.informatics.jax.org/searches/Phat.cgi?id=MP:0001092
